# mitochondrial L-ornithine transmembrane transport

Organism: Macaca mulatta
Source: Gene Ontology annotations
Aspect: biological process
Evidence codes: IBA biological aspect of ancestor; IEA electronic annotation

The process in which L-ornithine is transported across a mitochondrial membrane, into or out of the mitochondrion.

Genes annotated directly (2):
- SLC25A2 (solute carrier family 25 member 2): involved in, IBA; IEA
- SLC25A29 (solute carrier family 25 member 29): involved in, IBA; IEA

Identifier: GO:1990575
Parent terms: is a L-ornithine transmembrane transport; is a mitochondrial transmembrane transport
